Organism: Homo sapiens
Source: Harmonizome dataset CTD Gene-Chemical Interactions
Set type: chemical
Association: gene-chemical associations by manual literature curation
Measurement: association by literature curation

Genes (27):
ACO2, ACTB, ACTG1, ANXA3, CCT8, CSTF1, EEF2, GSTP1, H2BC8, HDLBP, HNRNPA2B1, HNRNPH1, HSP90AA1, HSP90AB1, HSP90B1, HSPA8, LGALS1, PFN1, PHGDH, PPIA, RRM2B, S100A4, S100A6, STIP1, TPI1,
VCL, VIM

Gene set: 2,6-di-tert-butyl-4-methylene-2,5-cyclohexadienone
Link: http://ctdbase.org/detail.go?type=chem&acc=C024709
